JZL195
Homo sapiens, Probes & Drugs

Targets (4):
- ABHD6 (abhydrolase domain containing 6, acylglycerol lipase): biochemical pActivity 7.3
- AOAH (acyloxyacyl hydrolase): inhibitor; biochemical pActivity 7.36
- FAAH (fatty acid amide hydrolase): inhibitor; biochemical pActivity 8.7; cellular pActivity 8.7
- MGLL (monoglyceride lipase): inhibitor; biochemical pActivity 8.4; cellular pActivity 8.4
